# KIN (Kin17 DNA and RNA binding protein)

Organism: Homo sapiens
Source: ChEA3 tissue library, muscle
Content: genes co-expressed with the factor in samples of this tissue

Co-expressed genes (300):
ZNF674, CCL28, MAP3K13, GOSR1, USP8, MPLKIP, DLEU1, KRABD5, CCDC171, TYW5, SHPRH, ZNF101, TRAPPC2, ALG11, ZNF430, CACNA1A, ZNF527, ZNF506, PAAF1, TCF23, ZNF585A, THAP6, LRRC57, CCDC66, TRNT1,
TMEM116, EFCAB11, AK9, ZNF570, CMSS1, GTPBP10, ZNF200, GPALPP1, PPP5D1P, TMEM68, ZNF490, RP11-111M22.2, ZNF675, CTD-2026D20.3, TSPAN10, TAMM41, HINFP, ZNF665, LINS1, HYKK, MITD1, ZNF891, MRNIP, MTO1, LY9,
UBE3D, ZNF429, RRN3P1, ALG14, CEP89, ZNF557, SGK3, ZNF440, ZNF347, ZNF626, CDKL3, ZNF426, CCDC144BP, ZBTB8A, C2orf81, SLC35E3, FAM227A, MRPS17P1, SANBR, SLC27A5, ZNF766, PLPP2, FBXL20, FAM221A, RP11-386I23.1,
DPH6, ZNF26, FRA10AC1, C15orf40, ZNF493, PRR3, SDCCAG8, NANOG, ZNF713, SLC13A5, ZNF791, BBIP1, ZFP82, SPIB, DNAI4, TSEN2, ZFP14, ZNF562, RBM28, RP11-307A17.2, ZNF70, RAD51C, ZBTB25, ZNF829, ZNF225,
FRG1HP, ZNG1A, NKAP, ZNF234, GABPB2, METTL6, CCDC30, SLC60A2, ZBTB8B, WHAMMP3, CCL22, C9orf85, A1BG, CEP57L1, CLEC2D, NPFFR1, PDZD7, PDE12, NAPG, LRTOMT, DISP2, ZNF546, RP11-9J18.1, UGT1A1, ZNF37A,
EIF4E, ZNF383, SLC38A6, CYP20A1, ZNF382, CA5A, ZNF483, ZNF793, CATSPER2, KIR3DX1, KIAA0825, SSTR2, CTCFL, ZMYM6, LRRC74B, MCPH1, RPS6KA5, ZNF431, SPP2, PTPN2, IKZF3, ZNF667, SFXN2, ZNF280D, IL12RB1,
ALPK1, ZNF780A, ZNF549, CCDC90B, C2orf92, TSLIG3C, SPATA6L, POU5F2, EFCAB5, HYPK, TMC2, POC1B, AP3B2, ESCO1, METTL2B, TMEM236, PLEKHD1, VTI1A, MRPL42, OLA1P3, GDPGP1, ZNF19, MORN3, BCAS4, MCF2L2,
SH2D3A, HELB, DNTTIP2, AMN1, SPN, GRM6, NOPCHAP1, DDX50P1, ZC3H12D, OR7D2, GPR82, CYP1A2, SLFN12L, PGBD2, ZNF7, ZNF250, GVQW1, CRYBB2P1, LINC02898, MTRFR, PDE6A, LLPH, RP5-1000K24.2, CENPC, CNOT2,
SYT15, AC000367.1, ZNG1F, CFAP221, POFUT3, XPNPEP3, TRPM3, SCAI, DNAAF1, LCLAT1, ZNF44, YWHAQP5, RP11-124L9.2, TEX9, MACC1, CAPS, C4BPB, NCMAP, CYP4F8, ZNF583, RNFT2, C12orf76, HCAR1, ERVW-1, CLN5,
FMO5, RPAP2, TRMT10B, MLANA, ZNF814, WDR31, ANKLE1, METTL8, SNX29P2, ZNHIT3, CASP10, CFAP74, CATSPERG, CA5B, MYO15A, ZNF571, TPH2, RP11-58E21.1, AGO3, RP1-76C18.1, RP11-484L7.2, NME7, GLB1L3, STK3, AL354822.1,
INO80C, CCDC148, ZNF660, DNAL1, CHST12, AC110926.4, KIF6, SPEF2, ANKRD36B, ICE2, NWD1, NFX1, ZNF283, NIBAN3, ZNF480, ZNF169, ZNF470, HEMK2, HTRA4, SLC14A2, ATG10, CTD-2554C21.2, ZNF264, IL23R, SPIRE2,
ATAD3C, PYHIN1, ZNF765, RP11-551L14.4, GOLGA8R, C12orf60, SCART1, TIGD1, THUMPD1, PUS7L, RP11-47I22.4, CWF19L2, HLA-DQA1, FAAP24, P2RX5-TAX1BP3, PXMP4, EFCAB3, CTB-134H23.3, FAM228B, RP11-455G16.1, INIP, SCLY, CYP3A5, ZNF620, FBXO15
